UUUGCGA
Rattus norvegicus, miEAA, miRBase Seed family mature

microRNAs (2):
rno-miR-450a-5p rno-miR-450b-5p
